mitochondrial respiratory chain complex IV assembly
Schizosaccharomyces pombe, Gene Ontology annotations

The aggregation, arrangement and bonding together of a set of components to form respiratory chain complex IV (also known as cytochrome c oxidase) in the mitochondrial inner membrane.

Identifier: GO:0033617
Synonyms: mitochondrial cytochrome c oxidase assembly; mitochondrial cytochrome c oxidase complex assembly
Parent terms: is a respiratory chain complex IV assembly; is a mitochondrial respiratory chain complex assembly
Aspect: biological process
Evidence codes: IBA biological aspect of ancestor; IEA electronic annotation; IMP mutant phenotype; ISO sequence orthology; ISS sequence or structural similarity; TAS traceable author statement

Genes annotated directly (10):
- cmc2 (cytochrome c oxidase biogenesis protein cmc2): involved in, ISO PMID:21270388
- coa1 (cytochrome oxidase complex assembly protein coa1): involved in, IEA; IBA
- coa2 (cytochrome C oxidase assembly factor Coa2): involved in, IEA; ISO PMID:21270388
- coa3 (Cytochrome c oxidase assembly factor Coa3): involved in, IEA; IBA
- coa4 (respiratory chain complex assembly protein): involved in, IEA; ISO; IBA
- cox16 (cytochrome c oxidase assembly protein Cox16): involved in, ISS
- cox18 (protein Cox18): involved in, IMP PMID:16911509; IBA
- cox20 (respiratory chain complex IV assembly protein Cox20): involved in, IEA; IBA
- min8 (protein Min8): involved in, TAS PMID:38508182
- mss51 (splicing suppressor Mss51): involved in, IMP PMID:22349564

Genes annotated directly: involved in, ISO (6):
- cmc1 (cytochrome c oxidase assembly protein Cmc1)
- cox1101 (rsm22-cox11 tandem protein cox1101)
- cox1102 (rsm22-cox11 tandem protein cox1102)
- cox14 (cytochrome c oxidase assembly protein Cox14)
- rcf1 (cytochrome c oxidase subunit Rcf1)
- SPOM_SPBP22H7.04 (uncharacterized protein)

Genes annotated directly: involved in, IBA (8):
- shy1 (cytochrome c oxidase assembly protein Shy1)
- cox17 (cytochrome C oxidase copper chaperone Cox17)
- coa5 (cytochrome c oxidase assembly protein Coa5)
- rcf2 (cytochrome c oxidase subunit Rcf2)
- cox19 (Cu chaperone)
- pet117 (Pet117 cytochrome c oxidase assemby protein)
- coa6 (cytochrome c oxidase subunit VIb related protein)
- sco1 (copper chaperone Sco1)

Shown not to apply (2):
- cbp6 (respiratory chain complex assembly protein Cbp6): involved in, IMP PMID:22349564
- cbp3 (ubiquinol cytochrome-c reductase assembly protein Cbp3): involved in, IMP PMID:22349564
